# cytoplasm (part 3 of 3)

Organism: Drosophila melanogaster
Source: Gene Ontology annotations
Aspect: cellular component
Further genes annotated only to more specific terms: 3348
Evidence codes: EXP inferred from experiment; HDA high-throughput direct assay; IBA biological aspect of ancestor; IC inferred by curator; IDA direct assay; IEA electronic annotation; IMP mutant phenotype; ISM sequence model; ISS sequence or structural similarity; NAS non-traceable author statement; TAS traceable author statement

The contents of a cell excluding the plasma membrane and nucleus, but including other subcellular structures.

Genes annotated directly, continued:
- twin (twin): located in, IDA PMID:15215893; IDA PMID:24286029; IEA
- TyrRS: located in, TAS PMID:26761199; IEA
- Uba2: is active in, IBA | located in, IDA PMID:11884525
- Ubc6: located in, IDA PMID:21205821
- Ube3a: located in, IDA PMID:18701717; IEA
- Ubr3: is active in, IBA | located in, EXP PMID:26383956; EXP PMID:27195754; IEA
- Uch-L5: is active in, IBA | located in, HDA PMID:24292889
- Uggt: located in, TAS PMID:11535823
- Ulp1: located in, IDA PMID:22699913
- unk: located in, IDA PMID:1339381; IEA
- Unr: located in, EXP PMID:16452509; IEA
- Upf1: is active in, IBA | located in, EXP PMID:17178403; IEA
- uri: located in, IDA PMID:18412953; IEA
- Urm1: located in, EXP PMID:26715182; IEA
- Usp5 (Ubiquitin specific protease 5): located in, HDA PMID:24292889
- ValRS: located in, TAS PMID:26761199
- vas: located in, IDA (part of invertebrate nurse cell) PMID:12479811; EXP PMID:14588248; EXP PMID:20123973; IDA PMID:2384213; 2 more
- Vdup1: is active in, IBA | located in, IDA PMID:18262515
- veli: located in, HDA PMID:26896675
- viaf: is active in, IBA | located in, IEA; ISS PMID:15371430
- vig (vasa intronic gene): is active in, IBA | located in, IDA PMID:19584931
- vig2: is active in, IBA | located in, IDA PMID:19584931
- vls: located in, IDA PMID:15634703; IEA
- Vps13D: located in, EXP PMID:29307555; IEA
- Vps36: located in, IDA (part of invertebrate nurse cell; part of oocyte) PMID:17268469; IEA
- vret: located in, IDA PMID:21831924; EXP PMID:21863019; IEA
- Vrp1 (Verprolin 1): is active in, IBA | located in, IDA PMID:17419995
- wash: located in, IDA PMID:22275148; IDA PMID:25754639
- WASp: is active in, IBA | located in, IDA PMID:22275148
- wat: located in, IDA PMID:24183938
- wisp: located in, IDA PMID:10747060; IDA PMID:18430932; IEA
- wkd: located in, IDA PMID:22407366
- wuho: located in, EXP PMID:31941704; IEA
- Wwox (WW domain containing oxidoreductase): located in, IDA PMID:16007179; IEA
- X11L: is active in, IBA | located in, IDA PMID:16380111
- xmas: is active in, IBA | located in, EXP PMID:33602059; IEA
- Xpd: located in, IDA PMID:10198066
- y: located in, IDA PMID:11934851; IDA PMID:16272418
- yki: located in, EXP PMID:18256197; EXP PMID:18313299; EXP PMID:19900439; IDA (part of eye photoreceptor cell) PMID:22615583; 2 more
- yl: located in, EXP PMID:10679010; IEA
- Ythdf: is active in, IBA | located in, IDA PMID:27919077; IDA PMID:27919081; EXP PMID:28675155; IEA
- yuri: located in, IDA PMID:18477609; IDA PMID:20647369
- Z600: located in, IDA PMID:12919679; NAS PMID:14517537
- Zfrp8: located in, IDA PMID:24381196; IDA PMID:26772998; IEA
- zip: is active in, IBA | located in, EXP PMID:33835025; IEA
- Zmynd10: is active in, IBA | located in, IDA PMID:23891471; IMP PMID:23891471; IEA
- Zwilch: located in, IDA PMID:22685323; IEA

Genes annotated directly: located in, IEA (623):
Irp-1A, eIF3g1, eIF4A, Pp1-Y1, Prosbeta7, ATP6AP2, CG33158, GCC185, qin, PICK1, spn-A, CG1847, eIF3i, Rpt3, Tpc2, RpL13, AcCoAS, CG10996, Gyc89Db, Vti1b, Taldo, alphaKap4, Gycbeta100B, CG8349, CG9581,
Tango2, CG11414, CG8665, Nthl1, eIF4E4, CCT3, CG11360, Ykt6, mRpS6, CG6330, alphaCOP, Vps25, CG31624, EndoA, net, Sbds, Hip1, Ctu1, Spt, IleRS-m, CG13630, CG30392, Vamp7, RnrS, vih,
kuz, Tgt, mEFTu1, Rpt1, Sec22, eIF3g2, CG13390, ssp6, Tnpo-SR, eIF2Bdelta, CG31751, CG8891, Pfk, mop, Gpo3, csul, Zw10, RpL3, ntc, Trf2, Syn1, l(1)G0004, P5cr, Lsd-1, CG6465,
CG10903, tej, CG10336, kst, beta'COP, Nmnat, Tgs1, EloB, CG5445, TSG101, wap, TBPH, Mvb12, wts, Yod1, CG18081, Gnmt, Tpr2, Prosalpha5, MCTS1, mRpL3, Prosbeta4R2, CG8138, Daxx, CG13544,
Prosbeta2R1, CLIP-190, Rab27, CG15012, CG31115, Pura, Lamtor5, GstZ1, CG3788, CG2972, Prosalpha2, eEFSec, CG9636, Snap29, Lamtor3, Dbct, RabGGTb, Liprin-alpha, CPT2, stnA, Tektin-A, cl, CG10341, CG11700, nanos,
DCP1, CG6733, CG32225, CG10802, CG11334, Prosbeta6, RpS27A, elm, Ald2, RpS12, Kap-alpha1, AlaRS-m, CG32444, Dhc1, ArfGAP1, Nubp2, Sry-alpha, garz, Dcps, Roc1b, wrd, Atg12, mRF1, CG5149, Mocs2B,
Wdr37, LeuRS-m, Dis3, ENGase, thoc5, CG9386, Rpt4, yrt, CG9485, Yip1d1, Fak, fs(2)ltoPP43, CG1271, SPoCk, Cpsf5, trus, pins, eIF4E5, CSN6, CG18675, AP-1-2beta, CG17266, Roc1a, CG17224, CG10347,
mim, MICAL-like, CG7766, Ctu2, Srp54k, RpS29, Syp, Membrin, spoon, CG13551, sta, eIF2Bepsilon, deltaCOP, CCT8, CG7985, GstZ2, Prosbeta4R1, Grip, kl-5, Pef, Kap-alpha3, CG4390, CG10467, mRpL12, Prosbeta3,
Dab, Tbc1d15-17, Abl, EMC6, Dhod, g, Atg14, Tango6, CG8907, CG2017, Cpn, RpS10b, Tctp, Dhit, kri, Polr3F, Cpr, Dad, Pgi, CG13124, Rab32, CSN8, Syx8, Pgm2a, Vta1,
CG9154, gcl, eIF3f2, CG32812, Prosbeta4, Slh, LSm3, eIF3d2, DCX-EMAP, CG12099, Tsp3A, CSN3, sima, Cse1, scat, Ptpmeg2, dnr1, Rab3-GAP, Pmvk, Gapdh1, Prosalpha4, Prosbeta2R2, PIP5K59B, eIF3a, CG4995,
RpS23, barr, l(2)dtl, dimm, Dyb, Drep4, CG13667, Aplip1, Trs20, CG2924, bt, sr, RpL24, CG3500, Rpt4R, CG6738, Rrp45, Tcs6, RagA-B, CG4293, Plp, Gk2, Sk2, GCC88, mud,
Vps16A, CG6565, eIF2Bgamma, Mctp, CSN1a, eIF6, Six4, tomboy40, aru, Cox17, Prosbeta5R2, Prosbeta5, CG9067, Zasp52, CG1598, Inx3, MTA1-like, Stip1, EndoB, CG6726, mEFTu2, Prosalpha1R, nmdyn-D7, Spf30, Prosbeta2,
eIF3l, Hk, CG15387, puml, Not10, CenB1A, Ubi-p63E, CG6225, CG6299, Srp14, gce, Nubp1, Sk1, CG34325, Ten-m, tst, Pex7, heix, Pdcd4, CG7878, CG12129, TBC1D5, Prosbeta1, eIF3f1, ScsbetaA,
eIF3c, CG14367, Kul, LRR, scrib, PNPase, Rpt3R, RpLP0, zetaCOP, NetB, Ank, mus302, CG17109, Atg18b, Vps26, CG17010, ProRS-m, Dsor1, unc-13-4A, tral, CREG, CG5104, Ldh, Eip75B, CG14013,
EMC5, CG4935, Ccm3, HSPBAP1, Ank2, Kots, Zasp66, eEF1alpha2, NUCB1, CG3704, eIF3d1, CSN7, MME1, Acyp, RhoGEF64C, ALiX, ebo, pnut, CG31735, CG14362, CG14017, CSN1b, Smyd5, Rab2, CG7011,
CG3434, Snx16, CG10602, Crag, Incenp, Zyx, sl, Naa40, CG3104, PGS1, Dysb, Mocs2A, CG4537, Rrp6, Gyc88E, CG3328, CG17110, cpb, CG6769, emc, cyc, Gpo2, CG9344, CCT5, SecS,
Galk, Secp43, CG6418, Gk1, CG17187, Gp93, Hakai, Snx3, lqf, CG10565, Vps29, Alg-2, CG10973, RpL17, SKIP, Prosalpha4T1, eIF2gamma, CG17124, milt, betaCOP, pod1, CG15365, Gyc89Da, Dp1, Vti1a,
l(3)80Fj, CCT4, prd1, BoYb, Rab6, Csk, sw, RhoGAP92B, cocoon, CG7694, Chsy, mRpL21, CG10803, RpL35A, tapas, niki, CG1674, eEF1alpha1, Snx1, GMF, Txl, Dnali1, Atg3, eIF3h, Rfk,
mRpS21, Sod1, CG2200, CG6800, meep, Chc, CG5986, CG34377, P5CS, CG31729, AspRS-m, Sptr, CG4957, Ac3, Septin4, Naa30B, Ehbp1, CG3309, CG44838, RpL21, CG14100, CG10064, CG34423, CG6674, e(y)2b,
kat80, CG3420, SoYb, CG11857, CG11498, eIF4E6, CG2765, CG32576, P5cr-2, CG1703, RpL22, CG31495, eIF4E7, AIMP1, eIF3b, fy, su(r), Tdrd3, Got1, RhoGDI, RpLP0-like, Tom40, Had1, Prosbeta5R1, CRMP,
Sap-r, eIF3j, alpha-Catr, Mical, DnaJ-1, Amph, Sara, CG3528, RagC-D, CG4988, Ndfip, Dgp-1, Unc-115a, CG15617, CG9577, Csp, CCT6, kmr, Tusp, Sgf11, Gycalpha99B, Hrb87F, Stacl, CSN4, Prosalpha4T2,
CG31988, pcm, CG14641, Hrs, RpS26, CG12116, Ntf-2, Naa20A, Dpck, CG32445, RpS10a, CG42319, Cip4, CG3085, CG7236, RpS30, CG3226, CG3894, CG34195, par-6, Septin2, Gpo1, RpL18, lute, ced-6,
EloC, CG4880, RpS3A, RalGPS, jp, TppII, Srp72, Psa, Gapdh2, Tsp86D, Rrp47, Srp9, Fkbp12, NFAT, CG33635, CCT1, Rpt6R, Skp2, CG12107, Enoph, Lasp, CCT7, Mtap, Dera, Torsin,
Dus1, Smg5, sxc, Clk, CG8353, pbl, Inx2, Gdi, Paip1, Pdrg1, LSm1, Spag1, Zasp67, Atg18a, Mlp60A, Prosalpha1, Pgk, cert, ClC-b, CG9119, Prosalpha7, Gar1, ScpX, RpL40, CG4610,
tgo, Faf2, RpL13A, l(3)mbn, CG10694, Hsdl2, Rpt2, bun, CG18063, ICA69, Tektin-C, PI31, Sec10, Ntf-2r, cyst, Ogg1, Ubi-p5E, CG32454, Mvk, eIF3m, Irp-1B, CCDC53, siz

Genes annotated directly: is active in, IBA | located in, ISS (40):
- CG11050 (uncharacterized protein)
- CG11333 (uncharacterized protein)
- CG12016 (uncharacterized protein)
- CG12289 (uncharacterized protein)
- CG14411 (uncharacterized protein)
- CG17026 (uncharacterized protein)
- CG17027 (uncharacterized protein)
- CG17028 (uncharacterized protein)
- CG17029 (uncharacterized protein)
- CG2201 (uncharacterized protein)
- CG3184 (uncharacterized protein)
- CG34297 (uncharacterized protein)
- CG3663 (uncharacterized protein)
- CG4872 (uncharacterized protein)
- CG5026 (uncharacterized protein)
- CG5757 (uncharacterized protein)
- CG7335 (uncharacterized protein)
- CG7551 (uncharacterized protein)
- CG7860 (uncharacterized protein)
- CG8001 (uncharacterized protein)
- CG8565 (uncharacterized protein)
- CG9391 (uncharacterized protein)
- Damm (Death associated molecule related to Mch2 caspase)
- gskt (gasket)
- HERC2 (HECT and RLD domain containing protein 2)
- Hsc70-1 (Heat shock protein 70 cognate 1)
- HUWE1 (HECT, UBA and WWE domain containing E3 ubiquitin protein ligase 1)
- MAPk-Ak2 (MAP kinase activated protein-kinase-2)
- Mos (Mos oncogene)
- Nsun2 (NOP2-Sun domain family, member 2)
- Pask (PAS kinase)
- Pfas (Phosphoribosylformylglycinamidine synthase)
- Pus10 (Pseudouridine synthase 10)
- Raf (Raf oncogene)
- SCCRO (Squamous cell carcinoma-related oncogene)
- SRPK (SR Protein Kinase)
- Takl2 (Tak1-like 2)
- trbd (trabid)
- Ubr1 (Ubr1 ubiquitin ligase)
- Zpr1 (Zpr1)

Genes annotated directly: is active in, IBA (615):
tefu, CG43737, CanA-14F, CG44251, lok, CG6420, SCCRO3, Pect, bys, CAH15, CG42233, Nbr, CG12661, Hsp70Bc, SkpE, CG13972, St2, gol, Gcn2, CycG, Hsp67Ba, SNF4Agamma, PEK, CG5653, Klp59D,
Lipt1, CG1105, b, Mlc2, CG6324, NLaz, CG31960, CG2540, CG10916, neb, CAH7, Nna1, Nacalpha, UGP, bsd, CAH1, ksr, CG7328, uzip, CG10927, Galphai, klhl10, Uck, Cul2, CG42366,
CG31678, Hsp67Bc, CG6195, CG31086, Hsp70Ab, CG14207, krz, Cdk5, Kcmf1, CG2182, CG31064, CG7058, pav, Tti1, CG30094, PPP4R2r, CG2964, jdp, TTLL12, CG5359, AGBE, CG33288, ChAT, CG3165, CAH4,
CG10077, Uba1, caly, Rpi, Arl5, stai, CG7378, CG31835, CG1827, CG18747, Ip6k, Marf1, CG5116, CG15543, gNacalpha, eIF1A, Ssl, Klp31E, cin, Ddc, mrj, Hmbs, ArgRS-m, CG14763, CG13898,
CG4278, c12.2, Capr, KP78a, CG15605, Prm, dbo, Pfdn5, CG2641, CG12093, Fign, Rok, RtGEF, CG46491, CG2681, Gad1, Egm, CG42450, CG11594, p38a, CG11980, CG14562, Gadd45, Sps1, SmB,
Wee1, TpnC47D, CG7460, CG12493, Arf4, velo, CG8814, CG31715, CG11249, CG13133, S2P, CG3526, Pof, Hsp70Ba, CAH16, CG10086, Galt, Klp10A, Ntmt, robl37BC, Pp2B-14D, Gmppa, CDK2AP1, CG32809, Dhps,
emb, Cdc14, CAH5, CG32488, Hsc70-2, CG7276, CG42391, CG44250, l(2)41Ab, CG3014, CG1227, l(2)37Bb, Nab2, CG18268, stck, Coprox, RhoGAP19D, Rpn11, phtm, CG18213, Atg1, 128up, Mhc, X11Lbeta, Dcp-1,
Odc2, Mhcl, stv, Prx5, MagR, CG33722, CG43089, CG4338, hll, CG32683, Plc21C, CG17019, Cyp18a1, aft, Pfdn1, CG10474, RhoGAP68F, Ate1, CatB, CG5327, GLaz, Blm, CG32633, CG10731, Arl2,
Uch, CG6980, betaTub85D, CG12795, Grx1, slmb, CG30496, l(3)psg2, CG17819, Vav, CAH6, CG17770, Ranbp21, CG11658, Ilk, CkIIbeta, Aldh-III, Dhpr, lva, Mkp, PolG2, Ak3, Hsp70Aa, Pcmt, TpnC73F,
sra, CG17754, CG3045, Kpc1, Arl4, Galphas, msn, Naa15-16, CG4461, CG3942, SkpD, CG9008, rdgB, Kif19A, CG7423, stg, Dna2, Odc1, Rilpl, Tasp1, CycB3, aay, Galphaq, Snoo, Cdc27,
Hsp70Bb, rdx, DZIP1, CG6873, adp, nvd, CG10748, mats, Dyrk3, PRAS40, CG17030, sni, Gs1, cdi, Mob3, Arp5, CG7988, AnxB10, Zmynd8, SkpA, CG18746, CAH13, PhKgamma, AIMP3, Naa80,
twe, CG13994, Adat1, CG12715, CG4372, Ubc10, dap, CG2794, CG42585, KLHL18, CG11342, Ste12DOR, sofe, CAH3, PyK, Trxr2, fwd, CG15914, CG5790, fid, nod, bnl, Nak, CG11899, mio,
CG7362, par-1, St3, CG7069, Nedd8, CG10749, CG6034, CG2818, Uba3, CG14443, CG15056, Pi3K59F, CycJ, parvin, CG14131, Als2, CAH9, CG4022, Hen1, CG11257, SkpF, CG10793, CG5567, Pfdn6, Pp1-13C,
unc-104, CAH14, CG12910, Kif3C, Fnta, Cdk4, Upf3, dah, CG4080, CG17760, LKRSDH, CG16775, bgm, CG5412, Grx1t, CG31019, CG9986, CG4497, CG12362, Hsp68, CG31659, Ufc1, Tdc1, TpnC4, CG11275,
CG30378, ple, Magi, CG10365, CG30075, Parg, RabGGTa, CG30054, Mthfs, CG34375, CG17272, arg, Sin1, CG5174, CG18748, CG11638, CG12836, AlkB, Adar, Sardh, CG11384, CG31342, aux, Aos1, Uxs,
PIP82, slpr, RecQ5, OSCP1, CG43902, Ubc84D, Haspin, CG9426, Tnks, Gbeta13F, CG16837, CG14230, CG11597, eff, azot, mahe, ssh, Exd2, CG13473, tara, CAH2, CG11291, Hcs, CG10352, Mcad,
Iru, DENR, Srpk79D, CG13699, CG9395, Hsp70Bbb, Sap47, Sps2, RSG7, CG15739, Crk, Rhau, Myt1, Blimp-1, CAH8, Rpn5, Klp59C, mlt, Mdh2, CG33111, I-3, CG12081, AnxB9, CG13131, CG4892,
Hsp22, Galphao, CG5515, p38b, Hipk, CG8520, Slik, CG13893, Fer3HCH, kel, CG14431, Leash, CG2082, CG43901, CG3408, CG6106, Mpv17, TpnC41C, CG6693, CG5292, Klp98A, TpnC25D, bru3, CG7794, CG43102,
Karl, Epg5, Glys, CG15097, Uch-L5R, Fer2LCH, SkpB, Vinc, inc, Rnf146, unc-45, Cth, RnpS1, Reps, CG18744, CG18745, Oda, Galphaf, CG15676, CG4238, Arl6, S6kII, Prp19, Mob4, CG32487,
CG9394, betaTub65B, puc, CG3655, CG33098, CG9541, Rsbp15, CG2790, CG7997, CG33521, sti, Arpc2, CG11127, CkIIbeta2, Hdc, CG31642, CG3760, CG18528, Eip63E, CycE, Fer1HCH, CG2680, CG12229, Gyg, CG8679,
CG7420, cos, MsrA, Madm, Su(var)3-7, CG10177, Tsen2, CG14316, Dnaaf6, RhoGAP18B, Whamy, hppy, Dus2, bard, feo, CycD, Cat, Dlc90F, CG3703, CG2993, CG15800, Hsc70-5, CG2246, CG5577, betaTub97EF,
Pomp, pigs, CG42788, sqa, Sbf, fbp, S6k, CG3552, Paip2, Gint3, CG7409, CG5323, CG5916, Hsc70-3, RhoGAP16F, fuss, raptor, St1, Cdk5alpha, CG11619, Klp54D, gek, Klc, MESK2, Rbcn-3B,
CG10428, CG14696, ko, Ipk2, Usp2, Cdk2, tsr, B52, SkpC, ari-2, CG5506, CG3626, CG13531, Pcf11, AnxB11, CG18135, Pi3K68D, CG11356, CG15142, JIL-1, Cdc7, CG14966, DCTN2-p50, Klp68D, poe,
CG4511, CycB, IFT20, CG4661, vib, SCCRO4, robls54B, Gmppb, CG15286, CG10822, Hsc70-4, Opa1, CG7737, amd, CG9705, MYPT-75D, Fpgs2, bru2, CG5024, Unc-76, Tdc2, CG11178, Synj, CG9121, Ppcs,
Gbeta5, Trmt112, CG3270, CG10055, KP78b, CG6951, CanA1, CG17528, Cdc16, CG5731, Tob, Pi3K92E, St4, CaMKI, CG34334

Genes annotated directly: is active in, IBA | located in, IEA (188):
Adss, Ak2, Ak6, alc, alphaTub84D, alphaTub85E, AMPKalpha, Apl, Aprt, Arf6, Arl1, arm, Arts, Atg4a, Atg4b, Atg7, awd, BicC, c11.1, CalpA, Cbs, CG10222, CG10508, CG1074, CG10834,
CG11134, CG11523, CG11593, CG12355, CG12863, CG13423, CG1354, CG1440, CG14505, CG14777, CG14778, CG1662, CG17294, CG17807, CG1983, CG2104, CG30440, CG31251, CG31275, CG32262, CG32263, CG32281, CG33144, CG3764, CG43658,
CG5618, CG5776, CG5906, CG5961, CG6153, CG7970, CG8032, CG8219, CG8243, CG8509, CG8726, CG8858, CG9643, CIAPIN1, Clic, clu, Cmpk, cN-IIIB, Cnep1r1, cta, CysRS-m, dachs, DCP2, didum, Dip-B,
Drp1, e(y)3, egh, endos, Fim, flw, Fpgs1, fu, GckIII, gish, Gle1, grsm, Gs2, gzl, Hecw, Hexim, Hil, HINT1, homer, Hsp23, IscU, JTBR, Karybeta3, kat-60L1, Kat60,
Kaz, Keap1, Khc-73, l(2)efl, lin-28, Lis-1, loopin-1, Mbs, mIF2, Mlp84B, mri, msi, mtm, Mtmr6, mub, Myo10A, Myo28B1, Myo81F, Myo95E, Nadsyn, Nmd3, nmo, Nop17l, Nost, p130CAS,
Past1, Pfdn4, PheRS-m, phr6-4, Pi4KIIIalpha, Plap, plh, pn, Pp1-87B, Pp2A-29B, PpD6, PpN58A, Prps, Psi, r, ras, Rcc1, retm, rhea, RhoGAP15B, RhoGAP54D, RhoGEF2, rl, Rnp4F, robl,
robl22E, robl62A, Rpn13R, S-Lap1, S-Lap2, S-Lap3, S-Lap4, S-Lap5, S-Lap7, S-Lap8, Sik2, Sik3, sina, sinah, smp-30, Smurf, Sou, Stat92E, Su(fu), sub, syd, Synd, Tbcc, Tcs3, Tnpo,
Tomosyn, trio, Trm7-32, Trm7-34, trsn, Trxr1, Uba4, Ube4A, Ube4B, und, Upf2, Vps4, wnd

Genes annotated directly: is active in, IBA | located in, ISS; IEA (37):
- JMJD6 (Jumonji domain containing 6)
- Herc4 (HECT and RLD domain containing E3 ubiquitin ligase 4)
- Uba5 (Ubiquitin-like activating enzyme 5)
- CG9886 (uncharacterized protein)
- GstT2 (Glutathione S transferase T2)
- CNBP (CCHC-type zinc finger nucleic acid binding protein)
- Elp4 (Elongator complex protein 4)
- CG9389 (uncharacterized protein)
- Ranbp16 (Ranbp16)
- Traf-like (TNF-receptor-associated factor-like)
- Pp1-Y2 (Protein phosphatase 1, Y-linked 2)
- rdgBbeta (rdgBbeta)
- eas (easily shocked)
- CG5013 (uncharacterized protein)
- Vps39 (Vacuolar protein sorting 39)
- Rbp6 (RNA-binding protein 6)
- CG11811 (uncharacterized protein)
- CG3632 (uncharacterized protein)
- Traf6 (TNF-receptor-associated factor 6)
- GstT1 (Glutathione S transferase T1)
- Cnep1r2 (CTD nuclear envelope phosphatase 1 regulatory subunit 2)
- nonC (no-on-and-no-off transient C)
- SelR (Selenoprotein R)
- CG5555 (uncharacterized protein)
- IntS3 (Integrator 3)
- Oscillin (oscillin)
- cactin (cactin)
- Wnk (Wnk kinase)
- Aduk (Another Drosophila Unc-51-like kinase)
- PpD5 (Protein phosphatase D5)
- GstT3 (Glutathione S transferase T3)
- l(2)k01209 (lethal (2) k01209)
- CG9044 (uncharacterized protein)
- Ufm1 (Ubiquitin-fold modifier 1)
- LIMK1 (LIM domain kinase 1)
- CG33172 (uncharacterized protein)
- GstT4 (Glutathione S transferase T4)

Genes annotated directly: located in, ISS; IEA (61):
- CG7083 (uncharacterized protein)
- HIP-R (Hsc/Hsp70-interacting protein related)
- omd (oocyte maintenance defects)
- Pmm2 (Phosphomannomutase type 2)
- Dbp80 (Dead box protein 80)
- Slu7 (Slu7)
- Lst8 (Lst8)
- Sarm (Sterile alpha and Armadillo motif)
- Cnot4 (CCR4-NOT transcription complex subunit 4)
- CG12713 (uncharacterized protein)
- ECSIT (ECSIT)
- CG31140 (uncharacterized protein)
- dlg1 (discs large 1)
- CG34384 (uncharacterized protein)
- thoc7 (thoc7)
- Mybbp1A (MYB binding protein 1a)
- Sesn (Sestrin)
- Rab3-GEF (Rab3 GDP-GTP exchange factor)
- CG32819 (uncharacterized protein)
- Bin1 (Bicoid interacting protein 1)
- RIOK1 (RIO kinase 1)
- CG14297 (uncharacterized protein)
- Mapmodulin (mapmodulin)
- Adi1 (Acireductone dioxygenase 1)
- Sbat (Sabbat)
- Phax (Phosphorylated adaptor for RNA export)
- Naa35 (N(alpha)-acetyltransferase 35)
- CG17698 (uncharacterized protein)
- Naa30A (N(alpha)-acetyltransferase 30 A)
- Elp1 (Elongator complex protein 1)
- Elp2 (Elongator complex protein 2)
- RpS8 (Ribosomal protein S8)
- CG32820 (uncharacterized protein)
- Rab3GAP1 (RAB3 GTPase activating protein subunit 1)
- ubl (ubiquitin like)
- Elp5 (Elongator complex protein 5)
- Frq1 (Frequenin 1)
- CG30291 (uncharacterized protein)
- Cib2 (Calcium and integrin binding family member 2)
- CG6179 (uncharacterized protein)
- CG3224 (uncharacterized protein)
- CG7611 (uncharacterized protein)
- RpS6 (Ribosomal protein S6)
- CG17219 (uncharacterized protein)
- Snp (Snipper)
- eEF5 (eukaryotic translation elongation factor 5)
- CG6073 (uncharacterized protein)
- CG13369 (uncharacterized protein)
- Pten (Phosphatase and tensin homolog)
- CG17450 (uncharacterized protein)
- Srp19 (Signal recognition particle 19)
- RpL5 (Ribosomal protein L5)
- Fit1 (Fermitin 1)
- Srp68 (Signal recognition particle 68)
- pic (piccolo)
- RtcB (RtcB RNA ligase)
- RIOK2 (RIO kinase 2)
- eEF2 (eukaryotic translation elongation factor 2)
- gammaCOP (Coat Protein (coatomer) gamma)
- Mekk1 (Mekk1)
- Argp (Arginine phosphatase)

Genes annotated directly: located in, ISS (107):
- Acat2 (Acetyl-CoA acetyltransferase 2)
- CG10254 (uncharacterized protein)
- CG10283 (uncharacterized protein)
- CG10376 (uncharacterized protein)
- CG10417 (uncharacterized protein)
- CG12078 (uncharacterized protein)
- CG13001 (uncharacterized protein)
- CG13192 (uncharacterized protein)
- CG1344 (uncharacterized protein)
- CG14739 (uncharacterized protein)
- CG15385 (uncharacterized protein)
- CG15803 (uncharacterized protein)
- CG16865 (uncharacterized protein)
- CG17059 (uncharacterized protein)
- CG17598 (uncharacterized protein)
- CG3008 (uncharacterized protein)
- CG31673 (uncharacterized protein)
- CG32104 (uncharacterized protein)
- CG3356 (uncharacterized protein)
- CG34015 (uncharacterized protein)
- CG34183 (uncharacterized protein)
- CG34404 (uncharacterized protein)
- CG34456 (uncharacterized protein)
- CG42383 (uncharacterized protein)
- CG4766 (uncharacterized protein)
- CG4839 (uncharacterized protein)
- CG5087 (uncharacterized protein)
- CG5111 (uncharacterized protein)
- CG5181 (uncharacterized protein)
- CG5828 (uncharacterized protein)
- CG5913 (uncharacterized protein)
- CG7115 (uncharacterized protein)
- CG7889 (uncharacterized protein)
- CG8584 (uncharacterized protein)
- CG9578 (uncharacterized protein)
- CG9961 (uncharacterized protein)
- chico (chico)
- Dd (Dullard)
- Dph1 (Diphthamide biosynthesis 1)
- Dph2 (Diphthamide biosynthesis 2)
- Dph5 (Diphthamide methyltransferase)
- eIF2A (eukaryotic translation initiation factor 2A)
- eIF2D (eukaryotic translation initiation factor 2D)
- Fam92 (Fam92)
- Gnpnat (Glucosamine-phosphate N-acetyltransferase)
- Gprk1 (G protein-coupled receptor kinase 1)
- GstD1 (Glutathione S transferase D1)
- GstD10 (Glutathione S transferase D10)
- GstD11 (Glutathione S transferase D11)
- GstD2 (Glutathione S transferase D2)
- GstD3 (Glutathione S transferase D3)
- GstD4 (Glutathione S transferase D4)
- GstD5 (Glutathione S transferase D5)
- GstD6 (Glutathione S transferase D6)
- GstD7 (Glutathione S transferase D7)
- GstD8 (Glutathione S transferase D8)
- GstD9 (Glutathione S transferase D9)
- GstE1 (Glutathione S transferase E1)
- GstE10 (Glutathione S transferase E10)
- GstE11 (Glutathione S transferase E11)
- GstE12 (Glutathione S transferase E12)
- GstE13 (Glutathione S transferase E13)
- GstE14 (Glutathione S transferase E14)
- GstE2 (Glutathione S transferase E2)
- GstE3 (Glutathione S transferase E3)
- GstE4 (Glutathione S transferase E4)
- GstE5 (Glutathione S transferase E5)
- GstE6 (Glutathione S transferase E6)
- GstE7 (Glutathione S transferase E7)
- GstE8 (Glutathione S transferase E8)
- GstE9 (Glutathione S transferase E9)
- GstS1 (Glutathione S transferase S1)
- INPP5E (Inositol polyphosphate 5-phosphatase E)
- IntS11 (Integrator 11)
- IntS2 (Integrator 2)
- Kyat (Kynurenine aminotransferase)
- lic (licorne)
- mab-21 (mab-21)
- Mettl2 (Methyltransferase like 2)
- Naam (Nicotinamide amidase)
- Nadk1a (NAD kinase 1a)
- Nadk1b (NAD kinase 1b)
- Nil (Nilkantha)
- NitFhit (Nitrilase and fragile histidine triad fusion protein)
- nst (nesthocker)
- Nuak (Nuak family kinase)
- ohgt (ohgata)
- Paics (PAICS bifunctional enzyme)
- Pdxk (Pyridoxal kinase)
- Pfrx (6-phosphofructo-2-kinase)
- Pp2C1 (Protein phosphatase 2C)
- pr (purple)
- Prx1 (Peroxiredoxin 1)
- Ptpmeg (Protein tyrosine phosphatase Meg)
- Pyroxd1 (Pyridine nucleotide-disulfide oxidoreductase domain 1)
- rdgC (retinal degeneration C)
- RNF220 (ring finger protein 220)
- sff (sugar-free frosting)
- sgl (sugarless)
- sky (skywalker)
- Snap25 (Synaptosomal-associated protein 25kDa)
- spag (spaghetti)
- Stlk (Ste20-like kinase)
- Syx4 (Syntaxin 4)
- Takl1 (Tak1-like 1)
- Tps1 (Trehalose-6-phosphate synthase 1)
- Ts (Thymidylate synthase)

Genes annotated directly: is active in, IBA | located in, IEA; ISS (7):
Ak1, Dtd, GstO1, GstO2, GstO3, se, Vps16B

Genes annotated directly: located in, IEA; ISS (9):
Atg5 CG10947 chrb eIF3k Miox Pngl primo-1 primo-2 scyl

Complexes and other annotated entities (1):
- ERF1-ERF3 translation termination complex: located in, NAS PMID:31410471

Identifier: GO:0005737
Parent terms: is a cellular anatomical structure; part of intracellular anatomical structure
Child terms with annotated genes: cytoplasmic ubiquitin ligase complex (3); protein phosphatase type 1 complex (9); cytoplasmic exosome (RNase complex) (9); phagophore assembly site (21); mitochondrion (1146); vacuole (260); endoplasmic reticulum (794); endoplasmic reticulum-Golgi intermediate compartment (29); Golgi apparatus (453); cytosol (1700); eukaryotic translation initiation factor 2 complex (4); eukaryotic translation initiation factor 2B complex (6); eukaryotic translation initiation factor 3 complex (16); eukaryotic translation elongation factor 1 complex (4); nascent polypeptide-associated complex (9); cytoplasmic microtubule (48); cell cortex (220); phosphorylase kinase complex (3); protein farnesyltransferase complex (2); Rab-protein geranylgeranyltransferase complex (4); phenylalanine-tRNA ligase complex (2); eukaryotic translation initiation factor 4F complex (12); sarcoplasm (15); glutamate-cysteine ligase complex (2); translation release factor complex (2); membrane coat (36); SNARE complex (26); SCAR complex (5); PAN complex (2); cytoplasmic vesicle (530); N-terminal protein acetyltransferase complex (11); mitochondrial cloud (3); Atg12-Atg5-Atg16 complex (3); proteasome storage granule (2); methylosome (1); pICln-Sm protein complex (5); SMN-Sm protein complex (11); cytoplasmic ribonucleoprotein granule (150); microbody (124); RAVE complex (2); contractile muscle fiber (80); multi-eIF complex (3); fusome (38); spectrosome (8); tricarboxylic acid cycle heteromeric enzyme complex (14); electron transfer flavoprotein complex (2); pyruvate dehydrogenase (lipoamide) phosphatase complex (2); perinuclear region of cytoplasm (124); signal recognition particle (8); Ski complex (3); germ plasm (49); phagophore (2); cytosolic translation preinitiation complex (21); WASH complex (7); subsynaptic reticulum (12); phosphopantothenoylcysteine decarboxylase complex (1); ciliary plasm (93); cytoplasmic region (80); neuron projection cytoplasm (43); dynein axonemal particle (7)
